Organism: Homo sapiens
Source: UniBind robust binding sites (part 3 of 6)
Method: ChIP-seq peaks with a well-placed motif match, within 1000 bases of a transcription start site; from most of the collection's experiments

Genes with a site, most supported first, continued:
SLC6A5, SLC17A6, SLC17A6-DT, FANCF, GAS2, RNA5SP338, SVIP, AC006299.1, BBOX1, LGR4, LGR4-AS1, LIN7C, BDNF-AS, KIF18A, METTL15, ARL14EP, ARL14EP-DT, DCDC1, DNAJC24, PAX6, TCP11L1, HIPK3, LMO2, NAT10, PDHX,
APIP, SLC1A2, FJX1, TRIM44, COMMD9, TTC17, AC087276.2, HSD17B12, ALKBH3-AS1, AC087521.3, PRDM11, ENSG00000255267, SLC35C1, MAPK8IP1, PEX16, LARGE2, LOC101928894, AC116021.1, ENSG00000289990, ENSG00000255007, DGKZ, MDK, CHRM4, AMBRA1, F2,
LRP4, AC021573.1, ARFGAP2, PACSIN3, ACP2, MYBPC3, SPI1, SLC39A13, PSMC3, CELF1, RN7SL652P, KBTBD4, NDUFS3, NUP160, MIR3161, CNOT12, SSRP1, SLC43A3, SLC43A1, TIMM10, UBE2L6, CLP1, BTBD18, CTNND1, ENSG00000254749,
OR9Q1, ZFP91, ENSG00000255073, AP001652.1, GLYATL1, FAM111A, DTX4, LOC102723575, PATL1-DT, RN7SKP192, OR10Y1P, AP000640.1, CCDC86, AP000777.2, PTGDR2, SLC15A3, VWCE, TMEM138, CYB561A3, SAXO4, LRRC10B, MIR4488, ENSG00000255947, DAGLA, TMEM258,
FEN1, MIR611, FADS2, FADS1, FADS3, BEST1, RPS2P37, LINC02733, EEF1DP8, AP003306.1, ASRGL1, AP003306.2, AP001363.2, MTA2, AP001458.1, GANAB, INTS5, SNORA57, CSKMT, ENSG00000255432, C11orf98, LBHD1, BSCL2, TTC9C, HNRNPUL2,
HNRNPUL2-BSCL2, TAF6L, AP001160.2, TMEM179B, AP001160.3, AP001160.4, STX5, STX5-DT, SLC3A2, SNHG1, SNORD25, SNORD27, SNORD26, SLC22A8, SLC22A10, SLC22A9, LGALS12, PLAAT4, PLAAT3, RTN3, ZFTA, ENSG00000256280, RNU6-1306P, RCOR2, NAA40,
RNU6-45P, OTUB1, STIP1, FERMT3, TRPT1, NUDT22, LOC102723878, AP005273.1, SLC22A11, PYGM, SF1, ENSG00000269038, MAP4K2, MEN1, EHD1, ATG2A, PPP2R5B, GPHA2, ARL2, ARL2-SNX15, SNX15, SAC3D1, NAALADL1, VPS51, TM7SF2,
AP003068.1, SYVN1, CAPN1, CAPN1-AS1, POLA2, ENSG00000285816, AP000944.6, LOC105369344, DPF2, ENSG00000289231, NEAT1, ENSG00000278050, ENSG00000278144, ENSG00000289259, ENSG00000289883, ENSG00000279243, AP000769.6, ENSG00000290061, MALAT1, TALAM1, SCYL1, LTBP3, ENSG00000290026, PCNX3, RELA,
RELA-DT, KAT5, RNASEH2C, AP5B1, MUS81, EFEMP2, FIBP, PACS1, AP001107.3, ENSG00000289560, RIN1, B4GAT1, LOC124900311, ENSG00000256349, RBM14, RBM14-RBM4, RBM4B, TOP6BL, RCE1, PC, C11orf86, SYT12, ENSG00000179038, AP001885.3, GRK2,
ANKRD13D, POLD4, AP003419.2, PPP1CA, TMEM134, AIP, PITPNM1, CDK2AP2, ENSG00000289343, GSTP1, ACY3, ENPP7P7, LINC02754, UNC93B1, ALDH3B1, NDUFS8, GLTC1, TCIRG1, ENSG00000289908, MIR6753, C11orf24, LOC105369363, TESMIN, CPT1A, IGHMBP2,
MRPL21, MRGPRD, TPCN2, ENSG00000260877, AP000439.3, LINC02747, LINC01488, CCND1, ANO1, FADD, CTTN, ENSG00000246889, ENSG00000279459, SHANK2-AS1, SHANK2, DHCR7, DHCR7-DT, NADSYN1, KRTAP5-7, KRTAP5-10, ENSG00000248903, KRTAP5-14P, FAM86C1P, ENSG00000291186, ALG1L9P,
LOC124902815, MIR3165, ANAPC15, CLPB, LINC01537, MIR139, STARD10, AP002761.2, P2RY2, LOC124902709, AP002761.4, ARHGEF17, RELT, FAM168A, PLEKHB1, MRPL48, DNAJB13, UCP2, AP003717.4, LIPT2, LIPT2-AS1, POLD3, RNF169, NEU3, SLCO2B1,
ARRB1, SERPINH1, MOGAT2, ENSG00000255507, AP001189.5, LINC02757, AP003119.1, AP003119.3, ACER3, CAPN5, PAK1, AP003680.1, CLNS1A, RSF1, ENSG00000255115, INTS4, KCTD14, ALG8, KCTD21-AS1, USP35, KCTD21, NARS2, PRCP, RAB30, SNORA70E,
ENSG00000254522, RAB30-DT, ENSG00000255010, ANKRD42, ANKRD42-DT, TMEM126A, CCDC83, ENSG00000279742, AP003128.1, EED, ENSG00000288809, ME3, NAALAD2, AP003718.1, SMCO4, ENSG00000278953, CEP295, TAF1D, BKGD, ENSG00000284057, MED17, HEPHL1, ENSG00000250519, C11orf97, FUT4,
ENSG00000280167, AP000943.1, ENSG00000255666, SESN3, CCDC82, JRKL, TMEM123-DT, MMP20, ENSG00000281655, DCUN1D5, DYNC2H1, DDI1, CARD16, CWF19L2, ACAT1, AP002433.1, ZC3H12C, ARHGAP20, POU2AF3, ENSG00000288097, LOC100132078, AP001781.1, ALG9, C11orf52, CRYAB,
DIXDC1, PIH1D2, NKAPD1, TIMM8B, SDHD, ENSG00000255292, TEX12, BCO2, ENSG00000214264, ENSG00000213234, NCAM1, TTC12, TTC12-DT, DRD2, ZBTB16, ENSG00000289230, NNMT, BUD13, BUD13-DT, APOA5, LNC-RHL1, APOA4, APOC3, ENSG00000235910, SIDT2,
PCSK7, RNF214, AP000757.2, FXYD2, JAML, MPZL2, ENSG00000280032, CD3D, AP001267.2, KMT2A, RPL5P30, IFT46, ARCN1, TREH, AP004609.1, BCL9L, MIR4492, RPS25, TRAPPC4, ENSG00000283704, H2AX, C2CD2L, LOC124900316, RNF26, ENSG00000289553,
TRIM29, LOC107984399, OAF, TBCEL, SORL1-AS1, MIR100HG, LOC124902828, LOC124900305, GRAMD1B, VWA5A, OR8G2P, ENSG00000229386, SPA17, SIAE, ENSG00000255045, VSIG2, ESAM-AS1, MSANTD2, MSANTD2-AS1, ROBO4, CHEK1, ENSG00000288907, ENSG00000260209, HYLS1, DDX25,
PUS3, FOXRED1, SRPRA, TIRAP, GSEC, ENSG00000257271, ETS1, MIR6090, SENCR, RNU6-874P, TMEM45B, NFRKB, PRDM10, PRDM10-DT, ZBTB44-DT, ZBTB44, MIR8052, ENSG00000254842, AP002856.3, SLC6A12, ENSG00000290285, KDM5A, LOC105369595, NINJ2-AS1, WNK1,
RAD52, ERC1, AC004803.1, MIR3649, ENSG00000289832, RPS4XP14, CACNA2D4, AC005342.2, DCP1B, AC005342.1, AC005293.1, ENSG00000246627, FOXM1, RHNO1, LOC124902860, TULP3, TEAD4, TSPAN9, AC005865.2, ENSG00000291189, ENSG00000250770, CRACR2A, ENSG00000283138, PARP11, ENSG00000242444,
CCND2, ENSG00000285901, DYRK4, ENSG00000272921, AKAP3, NDUFA9, ENSG00000255639, AC006063.1, AC005845.1, CD9, PLEKHG6, RN7SL391P, SCNN1A, LTBR, CD27-AS1, VAMP1, ENSG00000255966, GAPDH, CHD4, ENSG00000285238, ING4, AC125494.1, ZNF384, ENSG00000289303, PIANP,
AC125494.3, PTMS, LAG3, CD4, GPR162, P3H3, USP5, LRRC23, ENSG00000111671, RPL13P5, ENO2, ATN1, C12orf57, U47924.2, PTPN6, U47924.1, LPCAT3, C1S, C1R, RBP5, AC018653.3, ENSG00000255977, APOBEC1, ENSG00000290484, ENSG00000176654,
RPS20P28, NECAP1, ENSG00000279865, ENSG00000256589, PHC1, AC006581.2, M6PR, AC006581.1, A2M, LINC02367, LOC105369728, ENSG00000291107, CLEC12A, OLR1, GABARAPL1, KLRK1-AS1, STYK1, YBX3, PRH1, TAS2R19, SMIM10L1, AC134349.1, IQSEC3P2, RNU7-60P, BCL2L14,
MANSC1, GPR19, RPL37AP9, GPRC5A, GPRC5D-AS1, HEBP1, HTR7P1, AC023790.2, EMP1, AC022276.1, LINC01559, LOC105369668, RNU6-491P, ATF7IP, H2AJ, ENSG00000289909, WBP11, C12orf60, AC007655.1, ART4, MGP, ARHGDIB, ENSG00000255727, AC073651.1, DERA,
MGST1, PIK3C2G, PLEKHA5, PYROXD1, GYS2, LDHB, ENSG00000285854, CMAS, IRAG2, DNAI7, ETFRF1, AC087239.1, ENSG00000289928, BHLHE41, AC022509.3, ENSG00000255968, INTS13, FGFR1OP2, AC092747.1, BMAL2, ENSG00000290042, PPFIBP1, AC087257.1, REP15, AC009509.2,
MRPS35, ENSG00000256377, KLHL42, MANSC4, AC009511.2, PTHLH, ERGIC2, ENSG00000257599, IPO8, AC012673.1, LINC00941, SINHCAF, FLJ13224, LINC02387, ENSG00000256159, AMN1, AMN1-AS1, ENSG00000256372, RPLP2P4, ENSG00000242314, BICD1, CPNE8, KIF21A, SLC2A13, YAF2,
ZCRB1, PRICKLE1, AC012038.2, PUS7L, IRAK4, LOC100419293, AC009248.2, ENSG00000273015, ENSG00000289229, ARID2, SLC38A2-AS1, AC025031.4, AC008035.1, AMIGO2, PCED1B, PCED1B-AS1, LOC124900322, RAPGEF3, SLC48A1, AC004241.4, HDAC7, VDR, AC121338.2, SENP1, ENSG00000258051,
ENSG00000269514, ZNF641, AC090115.1, ENSG00000257763, AC117498.1, DDX23, RND1, DRC2, RPL32P27, FKBP11, ARF3, ENSG00000272822, WNT1, DDN, DDN-AS1, PRKAG1, KMT2D, RHEBL1, LMBR1L, TUBA1A, TUBA1C, ENSG00000258101, TROAP, C1QL4, DNAJC22,
MCRS1, FMNL3, TMBIM6, COX14, AC074032.1, CERS5, LIMA1, AC008121.2, RNU6-1273P, TFCP2, DAZAP2, BIN2, CELA1, GALNT6, SLC4A8-AS1, SCN8A, AC068987.2, TMDD1, ACVRL1, ACVR1B, TAMALIN, NR4A1, AC025259.1, KRT80, KRT7-AS,
ENSG00000241146, KRT8, EIF4B, AC068888.2, TNS2-AS1, IGFBP6, ENSG00000258074, ENSG00000257808, CSAD, ZNF740, RARG, SP1, PCBP2, TARBP2, CALCOCO1, HOXC10, ENSG00000251151, ENSG00000273049, HOXC9, HOXC-AS1, HOXC6, HOXC4, ENSG00000273046, LINC03234, LOC100240735,
SMUG1, NFE2, COPZ1, MIR148B, ZNF385A, ENSG00000257477, GTSF1, NCKAP1L, TESPA1, TMT1B, MMP19, PYM1, AC025162.2, DGKA, RAB5B, SUOX, AC034102.8, RPS26, AC034102.3, ERBB3, ZC3H10, AC034102.7, AC034102.6, MYL6, MYL6B-AS1,
SMARCC2, AC073896.4, RNF41, SLC39A5, ANKRD52, CS, ENSG00000257303, ENSG00000144785, CNPY2, TIMELESS, SPRYD4, RBMS2, PTGES3, NACA, HSD17B6, ENSG00000278400, LOC390332, ZBTB39, MYO1A, NEMP1, STAT6, LRP1-AS, SHMT2, AC137834.2, INHBE,
ENSG00000287908, SLC26A10P, OS9, AGAP2-AS1, AGAP2, TSPAN31, CDK4, MARCHF9, CYP27B1, METTL1, EEF1AKMT3, TSFM, AC025165.4, AVIL, ENSG00000257953, CTDSP2, LINC03235, LRIG3-DT, SLC16A7, USP15, MIR6125, MON2, MON2-AS1, MIRLET7IHG, AC048341.2,
ENSG00000280320, AC025262.4, LEMD3, LOC124902953, MSRB3, LOC105369187, RPSAP52, HMGA2-AS1, RNA5SP362, TMBIM4, ENSG00000228144, HELB, NTAN1P3, LINC02420, DYRK2, SAXO6, AC022511.1, NUP107, LOC100507250, SLC35E3, ENSG00000256678, ENSG00000289595, CPSF6, YEATS4, FRS2,
RAB3IP, KCNMB4, ENSG00000258168, AC090116.1, THAP2, FAABTP, TPH2, CAPS2, KRR1, NAP1L1, YWHAQP7, ZDHHC17, PPP1R12A, PPP1R12A-AS1, MIR618, ACSS3, METTL25, CCDC59, RASSF9, TMTC3, CEP290, DUSP6, AC010201.1, ENSG00000139323, POC1B-GALNT4,
ATP2B1, ATP2B1-AS1, LINC01619, EEA1, ENSG00000257512, NUDT4, ENSG00000257252, UBE2N, SOCS2, SOCS2-AS1, AC073655.1, CEP83, CEP83-DT, MIR7844, NDUFA12, ENSG00000289510, METAP2, NTN4, LINC02410, SNRPF, SNRPF-DT, ENSG00000285030, HAL, ENSG00000257878, LTA4H,
ENSG00000283422, ELK3, CDK17, NEDD1, AC007656.4, ENSG00000257920, LINC02453, TMPO, TMPO-AS1, IKBIP, ENSG00000257803, GAS2L3, RNU6-1068P, ENSG00000258230, LINC00485, PAH, NT5DC3, ENSG00000257327, HSP90B1, TTC41P, UQCC6, HCFC2, GLT8D2, NFYB, AC089983.2,
TXNRD1-AS1, ENSG00000289557, KRT18P20, NOPCHAP1, APPL2, AC078874.1, C12orf75, NUAK1, RNU7-94P, POLR3B, TMEM263, TMEM263-DT, PWP1, PRDM4-AS1, PRDM4, ENSG00000257129, FICD, LINC01498, SART3, ENSG00000257221, SELPLG, MIR4496, CORO1C, DAO, ALKBH2,
UNG, AC007637.1, FOXN4, TRPV4, AC084876.1, GIT2, ANKRD13A, ENSG00000280426, ARPC3, GPN3, FAM216A, VPS29, RAD9B, ENSG00000278993, ENSG00000241286, ATXN2, ATXN2-AS, BRAP, ACAD10, ENSG00000257767, ALDH2, MAPKAPK5, MAPKAPK5-AS1, ENSG00000292259, ERP29,
TMEM116, ENSG00000257658, RPL6, RPH3A, OAS2, PLBD2, ENSG00000257359, TBX3-AS1, TBX3, AC026765.2, MED13L, AC079384.2, MAP1LC3B2, PEBP1, PRKAB1-AS1, CIT, BICDL1, GCN1, AC004263.2, PXN, RNU4-1, TRIAP1, GATC, POP5, CABP1,
ENSG00000286493, HNF1A, C12orf43, OASL, P2RX4, CAMKK2, RNF34, ORAI1, MORN3, TMEM120B, AC084018.1, AC084018.2, LINC01089, SETD1B, PSMD9, ENSG00000256950, AC069503.4, BCL7A, LINC02985, MLXIP, DIABLO, LOC128125816, CLIP1, ENSG00000289831, ENSG00000252192,
ZCCHC8, AC127002.2, RSRC2, KNTC1, HCAR2, HCAR3, HCAR1, DENR, ENSG00000280138, OGFOD2, ENSG00000256028, PITPNM2, MPHOSPH9, MTRFR, SBNO1, MIR8072, AC145423.3, RILPL1, GTF2H3, EIF2B1, LOC105370047, ENSG00000279071, NCOR2, UBC, MIR5188,
RPL22P19, BRI3BP, AACS, AC079949.3, LINC02418, AC055717.2, ENSG00000279650, STX2, RAN, AC140118.1, AC131009.2, EP400P1, NOC4L, DDX51, AC131212.1, POLE, PGAM5, ANKLE2, GOLGA3, CHFR, ENSG00000236617, ZNF26, ZNF891, ZNF10, ENSG00000256825,
ZNF268, MPHOSPH8, PSPC1, ZMYM5, AL355001.2, CRYL1, EEF1AKMT1, XPO4, ENSG00000233780, RPSAP54, LATS2, ENSG00000225585, ENSG00000275689, SAP18, LOC124900339, RPLP1P13, LINC00327, TNFRSF19, SPATA13, MIR2276, SPATA13-AS1, C1QTNF9, PARP4, LOC105370295, CPAP,
MTMR6, NUP58, AL590787.1, RNF6, AL138966.2, CDK8, AL159978.1, AL160035.1, USP12, ENSG00000230641, MTIF3, ENSG00000289827, ENSG00000247381, LINC00543, LINC00365, ENSG00000225039, HMGB1, AL353648.1, USPL1, ALOX5AP, ENSG00000237879, ENSG00000236094, TEX26-AS2, HSPH1, ENSG00000289617,
FRY, ENSG00000237637, BRCA2, ZAR1L, N4BP2L1, PDS5B, ENSG00000226968, ENSG00000230300, ENSG00000234535, AL139383.1, ENSG00000288767, RFC3, AL161891.1, NBEA, SPART-AS1, SPART, CCNA1, RFXAP, SMAD9, ALG5, EXOSC8, UFM1, LINC00571, ENSG00000279025, PROSER1,
NHLRC3, COG6, RNY4P14, MRPS31, SLC25A15, ELF1, RGCC, ENSG00000288600, LOC105370174, DNAJC15, ENSG00000226519, SMIM2-AS1, ENSG00000230731, ENSG00000280357, NUFIP1, GPALPP1, SNORA31B, SLC25A30, ENSG00000251015, ENSG00000229303, LRRC63, RUBCNL, AL359880.1, SUCLA2-AS1, NUDT15,
RB1, RB1-DT, LPAR6, RCBTB2, AL157813.1, ENSG00000289900, LINC00462, MLNR, CDADC1, ENSG00000288743, PHF11, RCBTB1, ARL11, SPRYD7, TRIM13, MIR3613, ENSG00000176124, DLEU2, ENSG00000275559, ENSG00000276089, ENSG00000229906, RNU6-65P, WDFY2, ATP7B, ALG11,
UTP14C, NEK3, MRPS31P5, CKAP2, CKAP2-DT, ENSG00000290856, ENSG00000250299, ENSG00000273784, TDRD3, PCDH9, DIS3, PIBF1, KLF5, AL353660.1, AL139230.1, COMMD6, UCHL3, ENSG00000261553, LMO7-AS1, KCTD12, RPL7P44, ENSG00000228002, CLN5, ENSG00000283208, MYCBP2,
LOC127898562, AL137140.1, ENSG00000225579, LOC780529, OBI1, RBM26, RBM26-AS1, NDFIP2, NDFIP2-AS1, SPRY2, ABCC4, CLDN10-AS1, CLDN10, DZIP1, UGGT2, MBNL2, RAP2A, AL442067.3, IPO5, FARP1, UBAC2, UBAC2-AS1, GPR18, HMGB3P4, ENSG00000203441,
AL355338.1, PCCA, ENSG00000274605, GGACT, ENSG00000289594, TPP2, TEX30, BIVM, BIVM-ERCC5, ERCC5, EFNB2, ABHD13, LIG4, TNFSF13B, ENSG00000236053, ENSG00000229792, COL4A2-AS1, RAB20, PRECSIT, ENSG00000290808, AL353704.1, TUBGCP3, ATP11A, ENSG00000274922, MCF2L,
ENSG00000235280, ENSG00000289354, AL356740.3, F7, F10, KARS1P2, PROZ, ADPRHL1, DCUN1D2, SLC9D1, TMEM255B, ENSG00000233695, CDC16, CHAMP1, AL589743.4, NBEAP5, OR4K2, OR11G1P, PARP2, AL355075.4, RPPH1, PIP4P1, RPS26P9, ENSG00000259130, RNASE3,
ENSG00000136315, LOC101929718, AL161668.4, MIR6717, RNASE8, ARHGEF40, ZNF219, AL161668.1, LOC100129923, RPGRIP1, SUPT16H, CHD8, METTL3, SALL2, TRAV14DV4, TRAV22, TRAV31, TRDD3, ENSG00000211829, TRAJ8, TRAJ7, DAD1, OXA1L, OXA1L-DT, SLC7A7,
MRPL52, MMP14, PRMT5, HAUS4, MIR4707, AJUBA, ENSG00000280129, C14orf93, PSMB5, ACIN1, C14orf119, CEBPE, BCL2L2, BCL2L2-PABPN1, MIR208A, NGDN, THTPA, JPH4, DHRS2, ENSG00000258887, DHRS4, DHRS4-AS1, DHRS4L1, CARMIL3, FITM1,
PSME1, IRF9, IPO4, AL136295.17, TM9SF1, ENSG00000288820, GMPR2, NEDD8, NEDD8-MDP1, CIDEB, LTB4R2, LTB4R, RIPK3, KHNYN, CBLN3, CMA1, CTSG, ENSG00000258657, NOVA1, NOVA1-DT, AP4S1, STRN3, HECTD1, ENSG00000258474, AL352984.1,
ARHGAP5, ENSG00000258655, RNU6-7, AL161665.2, SNX6, BAZ1A, SRP54, ENSG00000258704, RPL23AP70, SEPTIN7P1, PSMA6, NFKBIA, KRT18P6, BRMS1L, AL162311.3, MBIP, AL132857.1, SLC25A21, SLC25A21-AS1, TTC6, LOC112268136, LOC100422334, SEC23A, SEC23A-AS1, ENSG00000258591,
GEMIN2, TRAPPC6B, PNN, PNN-AS1, ENSG00000258671, MIA2, MIA2-AS1, FBXO33, LOC105370460, PRPF39, PRPF39-DT, FKBP3, FANCM, MIS18BP1, RPS29, RN7SL1, LRR1, DNAAF2, NEMF, RN7SL3, RN7SL2, AL627171.1, ENSG00000282885, RNU6-189P, RN7SKP193,
L2HGDH, DMAC2L, MAP4K5, ATL1, AL133485.3, ENSG00000258537, GNG2, RTRAF, PTGER2, ENSG00000289424, PSMC6, STYX, AL139317.1, DDHD1, DDHD1-DT, AL365295.1, BMP4, CGRRF1, GCH1, MAPK1IP1L, TMEM260, AL355834.1, CCDC198, ACTR10, LINC00216,
TOMM20L, ENSG00000258658, DACT1, DAAM1, JKAMP, L3HYPDH, DHRS7, PPM1A, AL049874.3, SIX1, PRKCH-AS2, LINC03033, LINC01303, HIF1A, ENSG00000258777, ENSG00000288928, SNAPC1, PPP2R5E, ENSG00000261242, SGPP1, MTHFD1, ENSG00000234911, HSPA2, HSPA2-AS1, GPX2,
RAB15, MIR4706, MAX, MIR4708, GPHN, ENSG00000289208, PALS1, ATP6V1D, EIF2S1, MIR5694, TMEM229B, PLEKHH1, ARG2, VTI1B, ENSG00000258477, LOC107984709, ZFP36L1, AL391262.1, SLC39A9, ERH, SUSD6, ENSG00000259033, ADAM21, SYNJ2BP, SYNJ2BP-COX16,
ENSG00000258689, MAP3K9-DT, SIPA1L1, SIPA1L1-AS1, SNORD56B, DPF3, RBM25, PSEN1, PAPLN, ENSG00000133961, AC005280.2, ENSG00000285006, RIOX1, AC005225.2, LINC02274, AC005520.5, ZNF410, BBOF1, ENTPD5, NPC2, ISCA2, PROX2, DLST, PGF, AF111167.1,
ENSG00000289340, FOS, ENSG00000259687, JDP2, ENSG00000259319, IFT43, GPATCH2L, AC016526.4, VASH1, ENSG00000258569, AF111169.2, ENSG00000288762, LINC01629, ENSG00000243225, AC007686.4, LINC02289, POMT2, GSTZ1, TMED8, SAMD15, AHSA1, VIPAS39, ENSG00000258917, ALKBH1, SLIRP,
ADCK1, ENSG00000284959, AL136040.2, GTF2A1, GTF2A1-AS1, ENSG00000258675, AL049775.2, AL049775.3, HISLA, ENSG00000258826, SPATA7, TTC8, ENSG00000283627, FOXN3-AS1, RN7SKP107, AL137230.1, EFCAB11, ENSG00000259053, KCNK13, CALM1, DGLUCY, GPR68, CCDC88C, ENSG00000258446, CCDC88C-DT,
PPP4R3A, ENSG00000278342, FBLN5, TRIP11, ATXN3, CPSF2, NDUFB1, RIN3, LGMN, CHGA, ENSG00000258595, LYSET, MOAP1, ENSG00000259066, COX8C, OTUB2, PPP4R4, SERPINA10, SERPINA6, SERPINA2, SERPINA12, AL049839.3, ENSG00000258805, SERPINA13P, DICER1,
DICER1-AS1, AL356017.1, LINC02292, SYNE3, SCARNA13, LOC124903372, BDKRB2, ENSG00000258691, ENSG00000258793, LINC02299, LINC02325, LINC01550, BCL11B, CCNK, SETD3, CYP46A1, ENSG00000258982, ENSG00000258504, AL157871.6, SLC25A29, MIR345, RN7SL523P, SLC25A47, WARS1, WDR25,
AL132711.1, DLK1, MEG3, MIR654, MIR300, MIR376B, MIR376A2, MIR376A1, LINC02285, LOC124903386, DIO3OS, ENSG00000258404, LINC00239, ENSG00000289049, PPP2R5C, ENSG00000259088, MOK, ZNF839, RCOR1, AL132801.1, AMN, EXOC3L4, ENSG00000259717, MARK3, RNU7-160P,
KLC1, ZFYVE21, XRCC3, PPP1R13B, PPP1R13B-DT, AL132712.1, ATP5MJ, TMEM179, LINC02280, MIR4710, SIVA1, AL583722.2, ZBTB42, VESTAR, CEP170B, CLBA1, CDCA4, NUDT14, ENSG00000257622, PACS2, BRF1, TEX22, MTA1, MTA1-DT, CRIP2,
CRIP1, ENSG00000257341, TEDC1, IGHV3-52, IGHV3-76, IGHVIII-82, HERC2P2, ENSG00000276141, ENSG00000290399, LOC283683, NIPA1, NIPA2, TUBGCP5, GOLGA6L2, SNRPN, ENSG00000214265, SNURF, UBE3A, MIR4715, LINC02346, LINC00929, OCA2, ENSG00000271616, ENSG00000291258, LCIIAR,
TJP1, AC022613.2, ULK4P3, ENSG00000271333, ARHGAP11B-DT, ARHGAP11B, FAN1, KLF13, ENSG00000223509, LINC02256, ARHGAP11A, ENSG00000262728, ARHGAP11A-SCG5, AVEN, EMC7, PGBD4, SLC12A6, NOP10, NUTM1, LPCAT4, GOLGA8B, ZNF770, NANOGP8, DPH6, DPH6-DT,
CDIN1, ENSG00000261635, CSNK1A1P1, SPRED1, TSLIG3B, AC113146.1, THBS1, ENSG00000259409, BMF, BUB1B, ANKRD63, RPLP0P10, CCDC9B, DISP2, ENSG00000289148, KNSTRN, BAHD1, AC013356.3, CHST14, CCDC32, RPUSD2, KNL1, RMDN3, C15orf62, RHOV,
ENSG00000274798, VPS18, ENSG00000251161, DLL4, INO80, EXD1, CHP1, OIP5-AS1, NDUFAF1, RTF1, RPAP1, TYRO3, ENSG00000259838, LOC105370791, MIR626, EHD4, PLA2G4E-AS1, ZNF106, STARD9, CDAN1, FDPSP4, EPB42, ELL3, MIR1282, MFAP1,
FRMD5, GOLM2, ENSG00000289277, CTDSPL2, ENSG00000259595, SORD, AC051619.8, GATM, AFG2B, ENSG00000259354, SLC30A4, ENSG00000179362, BLOC1S6, ENSG00000260170, LOC105370802, DUT, DUT-AS1, SECISBP2L, GALK2, COPS2, ENSG00000259467, DTWD1, FAM227B, ATP8B4, SLC27A2,
RN7SL494P, USP8, RPL32P30, ENSG00000273674, MIR4713HG, TIPE3, SCG3, LYSMD2, TMOD2, AC026770.1, TMOD3, RNU6-90P, AC090970.1, ENSG00000259712, AC023906.3, GNB5, ENSG00000259577, LOC107983981, ENSG00000280362, AC018926.2, PYGO1, ENSG00000285805, PRTG, NEDD4, TEX9,
MNS1, ZNF280D, TCF12, ENSG00000285253, TCF12-DT, LINC00926, CGNL1, POLR2M, ALDH1A2, ENSG00000289948, LIPC, AC084781.2, AC018904.2, ADAM10, ENSG00000286897, LOC100289091, ENSG00000259353, ENSG00000259738, RNF111, ENSG00000259750, GCNT3, GTF2A2, ENSG00000240163, ANXA2, ENSG00000277413,
C2CD4A, ENSG00000260375, ENSG00000291257, TLN2, MIR190A, ENSG00000259498, AC087612.1, RPS27L, APH1B, AC007950.2, USP3-AS1, HERC1, DAPK2-AS1, SNX1, CIAO2A, PPIB, TRIP4, ZNF609, ENSG00000243403, PIF1, PLEKHO2, ENSG00000249240, AC069368.2, MTFMT, SLC51B,
PDCD7, CLPX, ENSG00000279268, PARP16, RNU5A-1, IGDCC3, AC011939.2, DENND4A, ENSG00000289992, RAB11A, MAP2K1, SNAPC5, MIR4512, SNORD16, SNORD18A, ZWILCH, RPL4, LINC01169, SMAD6, ENSG00000259347, SMAD3-AS1, AAGAB, IQCH, MAP2K5, MAP2K5-DT,
PIAS1, EWSAT1, KIF23, KIF23-AS1, RPLP1, ENSG00000259215, ENSG00000289525, MIR629, TLE3, RNU6-745P, AC026583.1, AC048383.1, AC009269.5, KRT8P9, MYO9A, SENP8, PARP6, TMEM202, ARIH1, ENSG00000261423, BBS4, HIGD2B, ADPGK, ADPGK-AS1, CD276,
STOML1, PML, STRA6, AC023300.1, CYP11A1, ENSG00000261821, AC100835.1, EDC3, CYP1A1, CPLX3, SCAMP2, MPI, PRMT2IP, ANP32BP1, NEIL1, ENSG00000275645, MAN2C1, ENSG00000260274, AC105137.2, PTPN9, SNUPN, SNX33, CIMAP1C, ENSG00000187812, ENSG00000291009,
ISL2, SCAPER, PSTPIP1, ENSG00000278991, TSPAN3, LOC105370906, LINGO1-AS1, ENSG00000214646, ENSG00000290666, AC104758.2, CIB2, IDH3A, SKIC8, AC090607.5, IREB2, PSMA4, CHRNA5, RPL18P11, RASGRF1-AS1, ANKRD34C-AS1, MTHFS, AC015871.7, LOC100420205, ENSG00000279719, MESD,
LOC128071545, IL16, STARD5, LOC105370921, ENSG00000284709, ENSG00000259692, UBE2Q2P2, UBE2Q2P6, ENSG00000290946, RPS17, ENSG00000278013, ENSG00000284803, FSD2, HOMER2, BTBD1, MIR4515, TM6SF1, UBE2Q2P7, AC136698.1, ENSG00000290688, UBE2Q2P11, ENSG00000259774, UBE2Q2P1, LINC00933, ENSG00000176700,
ENSG00000291159, SLC28A1, ENSG00000286505, PDE8A, ENSG00000259270, ENSG00000291212, AKAP13, MIR7706, MRPS11, MRPL46, MIR7-2, MIR3529, AEN, MFGE8, ABHD2, AC013565.3, RNU7-195P, ENSG00000259699, LOC124903574, FANCI, AC133637.2, LOC105371031, WDR93, PEX11A, ANPEP,
ARPIN, ARPIN-AP3S2, ENSG00000259273, ENSG00000259685, RN7SL346P, TTLL13, ENSG00000261147, ENSG00000270322, AC091167.5, RN7SL736P, ZNF774, AC021422.1, LINC01585, BLM, CRTC3-AS1, LOC105370969, RN7SL363P, FURIN, MAN2A2, HDDC3, SLCO3A1, ENSG00000258647, ENSG00000258527, AC106028.2, ENSG00000272888,
ENSG00000288872, AC108457.1, ENSG00000258476, ENSG00000258754, MCTP2, LOC105370997, ENSG00000259702, NR2F2, NR2F2-AS1, ENSG00000259275, AC087477.5, LINC02351, AC118658.1, ENSG00000261054, TTC23, LRRC28, MEF2A, LYSMD4, ENSG00000259579, AC090907.3, AC019254.2, PCSK6, ENSG00000289271, LINC02348, UBE2Q2P13,
ENSG00000260803, MPG, HBZP1, LUC7L, FAM234A, RGS11, MRPL28, PGAP6, RPL23AP5, NME4, RAB11FIP3, MIR3176, ENSG00000261691, PIGQ, NHLRC4, ENSG00000282907, RAB40C, WFIKKN1, METTL26, WDR90, ENSG00000228201, RHOT2, STUB1, WDR24, Z97653.1,
METRN, ANTKMT, HAGHL, CIAO3, MSLN, SOX8, CEROX1, ENSG00000259910, AC120498.6, TPSG1, UBE2I-AS1, UBE2I, AC120498.9, BAIAP3, TSR3, GNPTG, CLCN7, PTX4, AL133297.1, LOC105371046, MAPK8IP3, AL031710.2, NUBP2, SPSB3, IGFALS,
HAGH, FAHD1, LINC00254, ENSG00000289722, RPL3L, NDUFB10, TBL3, ENSG00000277602, GFER, SYNGR3, AC005606.2, ZNF598, NPW, NHERF2, RAB26, MLST8, BRICD5, AC009065.7, E4F1, RNPS1, ENSG00000260778, ABCA3, ABCA17P, CCNF, NTN3,
AC106820.4, ATP6V0C, ENSG00000259784, ENSG00000279520, AMDHD2, PDPK1, KCTD5, ENSG00000279901, ELOB, AC092117.1, PRSS33, PRSS41, ZG16B, PRSS22, AC003965.2, LOC101929566, FLYWCH2, KREMEN2, AC004233.3, AC004233.1, ENSG00000289281, AC004233.2, TNFRSF12A, CLDN6, MMP25,
ENSG00000228146, OR1F1, MEFV, AC025283.2, NAA60, ZNF597, IFT38, NLRC3, TRAP1, CREBBP, TFAP4, GLIS2, GLIS2-AS1, VASN, CORO7-PAM16, CORO7, AC012676.3, HMOX2, CDIP1, RN7SL850P, DNAAF8, ANKS3, ROGDI, PPL, NAGPA-AS1,
ALG1, EEF2KMT, AC026458.2, METTL22, ABAT, CARHSP1, CARHSP1-DT, LITAFD, AC012178.1, ENSG00000261617, AC027277.2, NUBP1, ENSG00000289073, CLEC16A, RMI2, LOC105371083, ENSG00000262703, SNN, ZC3H7A, AC010654.1, ENSG00000175604, AC010333.3, AC109597.2, ENSG00000262801, MRTFB,
PARN, ABCC6P2, ENSG00000290943, NOMO1, PKD1P3, AC138932.2, MIR3180-1, NTAN1, PKD1P6, AC126763.1, MIR3180-4, MIR6506, CEP20, ABCC1, ABCC6, AC136624.1, NOMO3, PKD1P2, NOMO2, ABCC6P1, AC136618.1, RPS15A, SMG1, ENSG00000260352, COQ7,
COQ7-DT, ITPRIPL2, ENSG00000261427, LOC124903658, GDE1, KNOP1, IQCK, GPRC5B, UMOD, ENSG00000263237, ACSM5, ACSM1, ACSM3, REXO5, ANKS4B, LOC105371123, CRYM, SMG1P3, ENSG00000258186, AC005632.5, UQCRC2, AC092119.2, ENSG00000260395, PDZD9, MOSMO,
AC092119.3, EEF2K, SMG1P1, RRN3P3, ENSG00000291060, OTOAP1, ENSG00000280400, USP31, COG7, LOC124903667, UBFD1, EARS2, PRKCB, CACNG3, SLC5A11, ENSG00000262587, LCMT1P1, LOC100421173, AC133552.5, LCMT1, LCMT1-AS1, AQP8, ZKSCAN2, ZKSCAN2-DT, AC109449.1,
IL21R, APOBR, ENSG00000271495, SGF29, AC020765.2, SULT1A2, SULT1A1, ENSG00000288656, ENSG00000289755, ENSG00000289756, PAWRP2, AC145285.6, RABEP2, SPNS1, ENSG00000261067, ENSG00000103472, ENSG00000284671, ENSG00000291188, ENSG00000205534, ENSG00000279583, MIR3680-2, QPRT, SPN, C16orf54, KIF22,
MAZ, AC009133.4, AC009133.2, PRRT2, ENSG00000238045, ENSG00000280893, PAGR1, ENSG00000281348, MVP, CDIPT, CDIPTOSP, AC120114.2, HIRIP3, INO80E, TLCD3B, ALDOA, AC093512.1, PPP4C, YPEL3-DT, AC012645.2, MAPK3, ENSG00000273724, AC116348.3, ZNF768, ENSG00000278922,
ZNF747, ZNF747-DT, ENSG00000261459, ZNF764, ZNF688, AC002310.2, ZNF785, AC093249.2, ENSG00000260113, FBRS, SRCAP, SRCAP-AS1, PHKG2, RNF40, CFAP119, BCL7C, MIR762, AC135048.2, FBXL19, FBXL19-AS1, ORAI3, AC135050.3, ZNF668, ZNF646, VKORC1,
ENSG00000255439, KAT8, AC135050.5, PRSS8, PRSS36, PYCARD-AS1, ITGAM, ENSG00000289930, ITGAX, AC026471.4, ARMC5, TGFB1I1, RUSF1, RUSF1-DT, AC074050.2, CLUHP3, KRABD5, ZNF267, LOC388248, ENSG00000260782, GPT2, NETO2, ENSG00000260281, RNA5SP424, ABCC11,
SIAH1, AC026470.3, AC026470.2, N4BP1, ENSG00000289119, LOC105371240, ZNF423, RPL34P29, CNEP1R1, HEATR3, ENSG00000259843, TENT4B, ADCY7, MIR6771, SNX20, LINC02128, RNA5SP426, AC009166.3, ENSG00000261047, ENSG00000260057, LOC107984901, TOX3, RBL2, AKTIP, ENSG00000288801,
AC018553.2, LPCAT2, ENSG00000228695, CES1P1, CES1, CES5A, AC092140.1, AMFR, OGFOD1, NUDT21, BBS2, MT1A, ENSG00000205361, ENSG00000291095, ENSG00000205360, ENSG00000259923, HERPUD1, CETP, NLRC5, CPNE2, ENSG00000260148, ENSG00000279803, CCL22, CX3CL1, POLR2C

Transcription factor: RARA (retinoic acid receptor alpha)
